# skeletal muscle tissue growth (GO:0048630)

Organism: Mus musculus
Source: miEAA, GO Annotations indirect mature

microRNAs (37):
- mmu-miR-5114
- mmu-miR-19b-3p
- mmu-miR-362-3p
- mmu-miR-466h-5p
- mmu-miR-122-5p
- mmu-miR-466p-5p
- mmu-miR-3106-5p
- mmu-miR-1929-5p
- mmu-miR-3475-3p
- mmu-miR-466i-3p
- mmu-miR-1187
- mmu-miR-19a-3p
- mmu-miR-3089-5p
- mmu-miR-466m-5p
- mmu-miR-26a-5p
- mmu-miR-139-5p
- mmu-miR-1958
- mmu-miR-124-5p
- mmu-miR-466i-5p
- mmu-miR-5133
- mmu-miR-466a-5p
- mmu-miR-466e-5p
- mmu-miR-466n-5p
- mmu-miR-24-3p
- mmu-miR-546
- mmu-miR-466d-5p
- mmu-miR-466j
- mmu-miR-329-3p
- mmu-miR-493-3p
- mmu-miR-669m-5p
- mmu-miR-466l-5p
- mmu-miR-34a-3p
- mmu-miR-3473c
- mmu-miR-34a-5p
- mmu-miR-466k
- mmu-miR-194-5p
- mmu-miR-3961
